GO term: telomeric repeat DNA binding
Species: Danio rerio
Database: Gene Ontology annotations
Description: Any molecular function by which a gene product interacts selectively and non-covalently with a telomeric DNA repeat sequence.
Identifier: GO:0042162
Synonyms: telomeric repeat binding
Parent terms: is a sequence-specific DNA binding
Child terms with annotated genes: double-stranded telomeric DNA binding (5); single-stranded telomeric DNA binding (4)
Aspect: molecular function
Evidence codes: IBA biological aspect of ancestor; IDA direct assay; IEA electronic annotation

Genes annotated directly (7):
- terf1 (telomeric repeat binding factor (NIMA-interacting) 1): enables, IDA PMID:28176777; IEA
- xrcc5 (X-ray repair complementing 5): enables, IEA; IBA
- terf2 (telomeric repeat binding factor 2): enables, IDA PMID:33984809; IEA
- hmbox1a (homeobox containing 1a): enables, IEA
- xrcc6 (X-ray repair cross complementing 6): enables, IEA; IBA
- acd (ACD shelterin complex subunit and telomerase recruitment factor): enables, IDA PMID:21311760; IEA; IBA
- hmbox1b (homeobox containing 1 b): enables, IEA

Genes annotated directly: enables, IBA (10):
- ctc1 (CST telomere replication complex component 1)
- smg5 (SMG5 nonsense mediated mRNA decay factor)
- smg6 (SMG6 nonsense mediated mRNA decay factor)
- smg7 (SMG7 nonsense mediated mRNA decay factor)
- stn1 (STN1 subunit of CST complex)
- telo2 (TEL2, telomere maintenance 2, homolog (S. cerevisiae))
- terf2ip (telomeric repeat binding factor 2, interacting protein)
- tinf2 (TERF1 (TRF1)-interacting nuclear factor 2)
- upf3a (UPF3A regulator of nonsense mediated mRNA decay)
- zgc:113263 (zgc:113263)

Further genes annotated to more specific terms (2):
- rad50 (RAD50 homolog, double strand break repair protein)
- rpa1 (replication protein A1)
